monoatomic cation transmembrane transporter activity
Xenopus tropicalis, Gene Ontology annotations

Enables the transfer of cation from one side of a membrane to the other.

Identifier: GO:0008324
Synonyms: transmembrane cation transporter activity
Parent terms: is a monoatomic ion transmembrane transporter activity
Child terms with annotated genes: monoatomic cation channel activity (303); proton transmembrane transporter activity (107); solute:monoatomic cation symporter activity (96); ATPase-coupled monoatomic cation transmembrane transporter activity (52); monoatomic cation efflux transmembrane transporter activity (1); metal ion transmembrane transporter activity (398); amino acid:monoatomic cation antiporter activity (1)
Aspect: molecular function
Further genes annotated only to more specific terms: 526
Evidence codes: IEA electronic annotation

Genes annotated directly: enables, IEA (26):
slc30a2, slc30a4, trpm6, slc41a1, slc30a6, slc12a1, trpm3, slc30a3, slc12a3l, slc30a1, slc30a9, trpm7, XB5892783, mcoln3, XB5937757, slc30a8, LOC116406445, slc30a5, mcoln2, slc41a3, slc30a10, slc5a1, slc30a7, slc12a2, slc41a2,
mcoln1
